# Polycomb group ring fingers (PCGF)

Organism: Homo sapiens
Source: HGNC gene groups

Polycomb-group proteins are a family of proteins first discovered in fruit flies that can remodel chromatin such that epigenetic silencing of genes takes place. Polycomb-group proteins are well known for silencing Hox genes through modulation of chromatin structure during embryonic development in fruit flies ( Drosophila melanogaster ).

Members (7):
- BMI1 (BMI1 proto-oncogene, polycomb ring finger)
- PCGF2 (polycomb group ring finger 2)
- PCGF5 (polycomb group ring finger 5)
- PCGF6 (polycomb group ring finger 6)
- PCGF7P (polycomb group ring finger 7 pseudogene)
- PCGF3 (polycomb group ring finger 3)
- PCGF1 (polycomb group ring finger 1)

Identifier: HGNC group 61
